Organism: Homo sapiens
Source: Probes & Drugs

Targets (4):
- SLC6A3 (solute carrier family 6 member 3): biochemical pActivity 4.53
- KDR (kinase insert domain receptor): biochemical pActivity 5.03
- OPRM1 (opioid receptor mu 1): biochemical pActivity 8.23
- SLC6A4 (solute carrier family 6 member 4): biochemical pActivity 4.56

Compound: CIRAMADOL
